Organism: Mus musculus
Source: Gene Ontology annotations
Aspect: biological process
Evidence codes: IBA biological aspect of ancestor; IEA electronic annotation; ISO sequence orthology

Genes annotated directly (6):
- Agxt (alanine-glyoxylate aminotransferase): involved in, IBA; ISO; IEA
- Agxt2 (alanine-glyoxylate aminotransferase 2): involved in, IEA; ISO
- Hao1 (hydroxyacid oxidase 1, liver): involved in, IEA
- Sardh (sarcosine dehydrogenase): involved in, ISO
- Shmt1 (serine hydroxymethyltransferase 1 (soluble)): involved in, IEA; IBA; ISO
- Shmt2 (serine hydroxymethyltransferase 2 (mitochondrial)): involved in, IEA; IBA; ISO

GO term: glycine biosynthetic process
The chemical reactions and pathways resulting in the formation of glycine, aminoethanoic acid.
Identifier: GO:0006545
Synonyms: glycine anabolism; glycine biosynthesis; glycine formation; glycine synthesis
Parent terms: is a glycine metabolic process; is a serine family amino acid biosynthetic process; is a proteinogenic amino acid biosynthetic process
